# Lsm2-8 complex

Organism: Canis lupus familiaris
Source: Gene Ontology annotations
Aspect: cellular component
Evidence codes: IBA biological aspect of ancestor; IEA electronic annotation

A heteroheptameric, nuclear protein complex composed of Lsm2, Lsm3, Lsm4, Lsm5, Lsm6, Lsm7, and Lsm8, or orthologs thereof, that selectively binds to snRNAs, in particular U6 or U6atac snRNAs, and also to unspliced transcripts localized within the nucleus.

Genes annotated directly (3):
- A0A8I3NSG4: part of, IBA
- LSM3 (LSM3 homolog, U6 small nuclear RNA and mRNA degradation associated): part of, IEA
- LSM5 (LSM5 homolog, U6 small nuclear RNA and mRNA degradation associated): part of, IBA

Identifier: GO:0120115
Parent terms: is a Sm-like protein family complex
